microRNA set: astrocyte-dopaminergic neuron signaling (GO:0036520)
Species: Mus musculus
Database: miEAA, GO Annotations indirect mature

microRNAs (18):
- mmu-miR-146a-5p
- mmu-miR-148a-3p
- mmu-miR-183-5p
- mmu-miR-185-5p
- mmu-miR-19b-3p
- mmu-miR-200a-3p
- mmu-miR-203-5p
- mmu-miR-297a-5p
- mmu-miR-3059-5p
- mmu-miR-324-3p
- mmu-miR-344d-3p
- mmu-miR-344e-3p
- mmu-miR-410-3p
- mmu-miR-434-3p
- mmu-miR-680
- mmu-miR-690
- mmu-miR-9-5p
- mmu-miR-98-5p
